Ccdc32
Mus musculus, miEAA, miRTarBase mature

microRNAs (4):
mmu-miR-129-5p mmu-miR-216b-5p mmu-miR-3473c mmu-miR-883a-5p
